GO term: carbon dioxide transmembrane transport
Species: Bos taurus
Database: Gene Ontology annotations
Description: The process in which carbon dioxide (CO2) is transported across a membrane.
Identifier: GO:0035378
Synonyms: carbon dioxide membrane transport
Parent terms: is a carbon dioxide transport; is a transmembrane transport
Aspect: biological process
Evidence codes: IBA biological aspect of ancestor; IEA electronic annotation; ISS sequence or structural similarity

Genes annotated directly (5):
- RHBG (Rh family B glycoprotein): involved in, IEA
- A0AAF6YHR7: involved in, IEA
- RHAG (Rh associated glycoprotein): involved in, ISS
- RHCG (Rh family C glycoprotein): involved in, IEA
- AQP1 (aquaporin 1): involved in, ISS; IBA
